Disease: congenital myopathy 8
Species: Mus musculus
Database: Alliance of Genome Resources disease annotations
Description: A congenital myopathy that is characterized by hypotonia and delayed motor development apparent from infancy or childhood, resulting in difficulties walking or loss of ambulation within the first few decades and that has material basis in heterozygous mutation in the ACTN2 gene on chromosome 1q43. Heterozygous mutation in the ACTN2 gene can also cause distal myopathy-6 (MPD6), which shows later onset and is less severe.
Identifier: DOID:0081342
Synonyms: CMYO8; CMYP8; Congenital Myopathy with Structured Cores and Z-Line Abnormalities; MSCD; MULTIPLE STRUCTURED CORE DISEASE; MYOCOZ
Parent terms: is a autosomal dominant disease; is a congenital myopathy
Evidence codes: IEA electronic annotation

Associated genes (1):
- Actn2 (actinin alpha 2): implicated via orthology, IEA based on ACTN2 (Hsa)
